CDP-choline pathway
Sus scrofa, Gene Ontology annotations

The phosphatidylcholine biosynthetic process that begins with the phosphorylation of choline and ends with the combination of CDP-choline with diacylglycerol to form phosphatidylcholine.

Identifier: GO:0006657
Synonyms: Kennedy pathway; phosphatidylcholine biosynthesis from choline
Parent terms: is a phosphatidylcholine biosynthetic process
Aspect: biological process
Evidence codes: IBA biological aspect of ancestor; IEA electronic annotation

Genes annotated directly (4):
- CHKA (choline kinase alpha): involved in, IBA
- CHKB (choline kinase beta): involved in, IBA
- PCYT1A (phosphate cytidylyltransferase 1A, choline): involved in, IEA
- PCYT1B (phosphate cytidylyltransferase 1B, choline): involved in, IEA
